Cell type: Mesenchymal cell, Fetal ileums
Species: Homo sapiens
Database: CellMarker 2.0
Cell Ontology: CL:0008019
Papers: Cells of the human intestinal tract mapped across space and time. Nature 2021 (PMID 34497389)
Tissue: Fetal ileums
Condition: normal

Marker genes (3):
- CCL19 (C-C motif chemokine ligand 19): experiment (PMID 34497389)
- CCL21 (C-C motif chemokine ligand 21): experiment (PMID 34497389)
- CXCL15: experiment (PMID 34497389)
